Organism: Caenorhabditis elegans
Source: WormEnrichr library GO Molecular Function 2018
Set type: genes annotated to a Gene Ontology molecular function

Genes (11):
ncx-5, nhx-8, nhx-6, ncx-4, nhx-5, nhx-3, nhx-2, pbo-4, nhx-1, nhx-9, nhx-4

Gene list: potassium ion antiporter activity (GO:0022821)
